Compounds and their targets, Probes & Drugs
Organism: Homo sapiens
Each line gives the genes, then the name.

TRPV1 (cellular pActivity 7.46) -> PD182107
TRPV1 (cellular pActivity 7.47) -> PMID25666693-Compound-18
TRPV1 (cellular pActivity 7.5) -> PD182351
TRPV1 (cellular pActivity 7.52) -> PMID25666693-Compound-7
TRPV1 (cellular pActivity 7.54) -> PMID25666693-Compound-9
TRPV1 (cellular pActivity 7.68) -> A-993610
TRPV1 (cellular pActivity 7.7) -> PMID25666693-Compound-34
TRPV1 (cellular pActivity 7.85) -> A-795614
TRPV1 (cellular pActivity 7.92) -> Libvatrep
TRPV1 (cellular pActivity 7.92) -> PMID25666693-Compound-6
TRPV1 (cellular pActivity 8.0) -> PMID25666693-Compound-8
TRPV1 (cellular pActivity 8.09) -> PMID25666693-Compound-14
TRPV1 (cellular pActivity 8.12) -> MDR-652
TRPV1 (cellular pActivity 8.2) -> PIPERLONGUMININE
TRPV1 (cellular pActivity 8.25) -> PMID25666693-Compound-2
TRPV1 (cellular pActivity 8.27) -> PMID25666693-Compound-12
TRPV1 (cellular pActivity 8.3) -> PMID25666693-Compound-10
TRPV1 (cellular pActivity 8.4) -> PMID25666693-Compound-1
TRPV1 (cellular pActivity 8.48) -> PMID25666693-Compound-11
TRPV1 (cellular pActivity 8.64) -> PMID25666693-Compound-13
TRPV1 (cellular pActivity 8.7) -> PMID25666693-Compound-3
TRPV1 (cellular pActivity 9.05) -> AMG-2674
TRPV1 (cellular pActivity 9.16) -> AMG 21629
TRPV1 (inhibitor, antagonist; biochemical pActivity 7.6; drug target) -> AZD1386
TRPV2 (blocker; biochemical pActivity 6.34); KCNH2 (biochemical pActivity 4.52) -> SET2
TRPV2 (cellular pActivity 5.62) -> Palmitoleoyl Ethanolamide
TRPV2 (cellular pActivity 5.64) -> Eicosapentaenoyl Ethanolamide
TRPV2 (cellular pActivity 5.66) -> Erucamide
TRPV2 (cellular pActivity 6.13) -> Docosaenoyl Ethanolamide
TRPV2 (inhibitor; biochemical pActivity 6.4) -> HKC54
TRPV3 (activator) -> borneol
TRPV3 (activator) -> dihydrocarveol
TRPV3 (activator) -> d-Borneol
TRPV3 (activator) -> PD051571
TRPV3 (activator; biochemical pActivity 4.8) -> incensole acetate
TRPV3 (activator; biochemical pActivity 5.29) -> KS0365
TRPV3 (antagonist; biochemical pActivity 5.1) -> diphenyltetrahydrofuran
TRPV3 (antagonist; biochemical pActivity 6.1; cellular pActivity 6.1); TDP1 (biochemical pActivity 4.2); TGR (biochemical pActivity 4.4) -> AP10
TRPV3 (antagonist; biochemical pActivity 6.42) -> compound 74a [PMID: 27077528]
TRPV3 (cellular pActivity 5.68); STAT3 (cellular pActivity 4.8) -> INCENSOLE
